Gene set: ESR1 20079471 ChIP-ChIP T-47D Human
Species: Homo sapiens
Database: Enrichr library ChEA 2022
Study: PMID:20079471
Set type: target genes near binding peaks of a transcription factor in ChIP experiments
Resource: https://maayanlab.cloud/chea3/

Genes (167):
ABCC11, ABCD4, ACSL1, AGR2, ALDH3B2, ANKRD30B, ANXA6, ARFGEF1, ARL3, ATP10A, BCAM, BCAS1, BTBD9, CA12, CALM1, CAP2, CASP7, CBFA2T3, CCDC125, CCDC57, CCDC6, CCL28, CCR6, CD55, CEACAM3,
CRKL, CUEDC1, CYP2A7, CYP2B6, DHCR24, DHX35, DLG5, DSTN, E2F3, EBAG9, EPS15, ESR1, ESR2, FGD6, FHL2, FKBP4, FLT4, FOXN1, FRAT2, FREM2, FSIP1, FUNDC1, GAL3ST1, GALNT17, GPC6,
GPR65, GREB1, GRIK3, GRIK4, GTF3C4, HDAC11, HIPK1, HOXB3, HOXC10, IER3, IGSF3, IRX5, ITGA10, ITPR1, KRT18, KRT19, KRT23, LGALS8, LIMS1, LMAN2L, LMCD1, LNPEP, LNX2, LONP2, LRRC49,
MAP6D1, MAPKAP1, MAPT, MAX, MB, MDM2, MED4, MLPH, MPDZ, MRFAP1, MS4A7, MTDH, MYOG, MYOM2, NBN, NBPF1, NBPF10, NBPF14, NBPF15, NBPF20, NBPF3, NBPF8, NCOR2, NDST1, NEIL2,
NT5C2, OSGIN1, PARD6B, PCYT1A, PDCD10, PDE2A, PGPEP1, PGS1, PHACTR1, PIP, PON1, PRKAB2, PTP4A2, RALGPS2, RAPGEFL1, REEP5, RERG, RGPD5, RGS7, RHOH, RYR3, SCAP, SCGB3A1, SCOC, SEMA3C,
SERPINA1, SLC16A6, SLC24A3, SLC25A19, SLC25A36, SLC29A1, SLC9A8, SMARCE1, SOCS7, SPINK7, SPPL2A, SPTLC2, STARD13, SYT12, TF, TFPI2, THSD4, TJP1, TLE1, TMEM121, TMEM45B, TMEM87A, TMPRSS11E, TNK2, TPM3,
TRERF1, TRIM55, TRIM72, TUBB8, VEPH1, VPS37C, WDR26, WIPI1, WWP1, YTHDC1, ZBTB37, ZDHHC16, ZFP36L1, ZNF341, ZNF529, ZNF552, ZNF587
